Gene list: Dyssynergia cerebellaris myoclonica
Species: Homo sapiens
Database: Enrichr library Rare Diseases AutoRIF Gene Lists
Set type: genes associated with a disease
Resource: https://amp.pharm.mssm.edu/geneshot/

Genes (27):
- GOSR2 (golgi SNAP receptor complex member 2)
- VIM (vimentin)
- CIT (citron rho-interacting serine/threonine kinase)
- C3 (complement C3)
- ATN1 (atrophin 1)
- C2 (complement C2)
- AGA (aspartylglucosaminidase)
- MVK (mevalonate kinase)
- RAD50 (RAD50 double strand break repair protein)
- CACNA1A (calcium voltage-gated channel subunit alpha1 A)
- MRE11 (MRE11 double strand break repair nuclease)
- AIP (AHR interacting HSP90 co-chaperone)
- EPM2A (EPM2A glucan phosphatase, laforin)
- SLC25A46 (solute carrier family 25 member 46)
- COPA (coat protein complex I subunit alpha)
- POMC (proopiomelanocortin)
- ATXN7 (ataxin 7)
- MAL (mal, T cell differentiation protein (MAL blood group))
- BOLL (boule RNA binding protein)
- HTT (huntingtin)
- PRKN (parkin RBR E3 ubiquitin protein ligase)
- TBP (TATA-box binding protein)
- AIDA (axin interactor, dorsalization associated)
- JPH3 (junctophilin 3)
- BAD (BCL2 associated agonist of cell death)
- MTHFR (methylenetetrahydrofolate reductase)
- AFP (alpha fetoprotein)
